opsin transport
Mus musculus, Gene Ontology annotations

The directed movement of an opsin (a G protein-coupled receptor of photoreceptor cells) into, out of or within a cell, or between cells, or within a multicellular organism by means of some agent such as a transporter or pore.

Identifier: GO:0036372
Parent terms: is a protein transport
Aspect: biological process
Evidence codes: IEA electronic annotation; IMP mutant phenotype; ISO sequence orthology; ISS sequence or structural similarity

Genes annotated directly (2):
- Ift20 (intraflagellar transport 20): acts upstream of or within, IMP PMID:21307337
- Kif3b (kinesin family member 3B): involved in, ISS; IEA; ISO
